Organism: Homo sapiens
Source: miEAA, NPInter mature

microRNAs (79):
hsa-miR-106a-3p, hsa-miR-106b-3p, hsa-miR-10b-3p, hsa-miR-1229-3p, hsa-miR-1270, hsa-miR-129-2-3p, hsa-miR-1294, hsa-miR-1305, hsa-miR-136-3p, hsa-miR-138-1-3p, hsa-miR-138-2-3p, hsa-miR-141-3p, hsa-miR-1468-5p, hsa-miR-146a-3p, hsa-miR-155-3p, hsa-miR-17-3p, hsa-miR-199a-3p, hsa-miR-199b-3p, hsa-miR-19a-3p, hsa-miR-19b-1-5p, hsa-miR-19b-2-5p, hsa-miR-204-5p, hsa-miR-2053, hsa-miR-20a-3p, hsa-miR-20b-3p,
hsa-miR-300, hsa-miR-302a-3p, hsa-miR-302b-3p, hsa-miR-302c-3p, hsa-miR-302d-3p, hsa-miR-302e, hsa-miR-3140-3p, hsa-miR-3146, hsa-miR-320a-3p, hsa-miR-320b, hsa-miR-320c, hsa-miR-320d, hsa-miR-335-3p, hsa-miR-34b-3p, hsa-miR-3529-5p, hsa-miR-372-3p, hsa-miR-373-3p, hsa-miR-379-3p, hsa-miR-381-3p, hsa-miR-383-5p, hsa-miR-4257, hsa-miR-4272, hsa-miR-4458, hsa-miR-449c-3p, hsa-miR-4500,
hsa-miR-485-3p, hsa-miR-495-3p, hsa-miR-499a-3p, hsa-miR-519a-3p, hsa-miR-519b-3p, hsa-miR-519c-3p, hsa-miR-519d-3p, hsa-miR-520a-3p, hsa-miR-520b-3p, hsa-miR-520c-3p, hsa-miR-520d-3p, hsa-miR-520e-3p, hsa-miR-526b-3p, hsa-miR-544a, hsa-miR-548d-3p, hsa-miR-548x-3p, hsa-miR-551b-3p, hsa-miR-587, hsa-miR-590-3p, hsa-miR-592, hsa-miR-606, hsa-miR-616-3p, hsa-miR-620, hsa-miR-628-3p, hsa-miR-760,
hsa-miR-877-3p, hsa-miR-9-3p, hsa-miR-93-3p, hsa-miR-98-5p

microRNA set: PDE12
